# negative regulation of cellular response to transforming growth factor beta stimulus (GO:1903845)

Organism: Caenorhabditis elegans
Source: WormEnrichr library Coexpression Predicted GO Biological Process 2018
Set type: genes predicted for the term from their co-expression with genes already linked to it

Genes (200):
aat-5, abts-3, acy-2, aex-3, amt-3, apa-2, atgp-1, B0198.3, bug-1, C24A8.6, cab-1, cal-4, camt-1, ccb-1, cccp-1, cdk-14, cdka-1, ceh-14, ceh-18, ceh-24, cfi-1, cha-1, che-12, cho-1, ckr-2,
clip-1, cmk-1, cpna-4, cpna-5, cwp-5, daf-3, daf-37, daf-5, dgk-1, dkf-2, dlk-1, dop-1, dop-2, dop-5, dop-6, dyc-1, dyn-1, eat-4, egl-10, egl-19, egl-2, egl-21, egl-3, egl-8, exc-7,
F10E7.9, F21D12.3, F54C9.7, flp-1, flp-9, frm-3, gap-1, gar-1, gar-2, gbb-1, gbb-2, gcy-15, glc-3, glr-1, glr-3, glr-5, gnrr-4, gpa-3, gpa-7, gpb-1, gpcp-1, grk-2, hda-4, hif-1, hlh-30,
ida-1, jac-1, jnk-1, jph-1, K09E9.4, kcc-2, kcnl-2, kin-1, kin-2, kin-29, klu-2, lad-2, lgc-39, lgc-4, lgc-41, lgc-46, lgc-50, lgc-56, lgc-57, lgc-58, lim-4, lin-14, lin-2, lin-59, lron-14,
M03C11.1, madd-2, madd-4, mapk-15, marc-5, mca-3, mec-1, mec-18, mec-4, mef-2, mgl-2, mgl-3, nca-2, ncx-4, nep-2, nhr-6, nkb-1, nlg-1, nlp-14, npr-16, npr-18, npr-27, npr-28, npr-3, olrn-1,
pag-3, pck-1, pde-1, pde-3, pde-4, pde-6, pdfr-1, plc-1, plx-2, ptl-1, ptp-3, qui-1, rab-3, rbf-1, rga-6, rig-6, rimb-1, rpm-1, sad-1, saeg-1, sbt-1, scd-2, slo-1, slo-2, sma-9,
snt-3, snt-4, sta-1, syd-1, syg-1, tag-180, tax-6, tbc-16, tbc-8, tmc-1, tom-1, tpa-1, trk-1, trp-1, trp-2, tub-2, twk-17, twk-39, tyra-3, ubc-17, ubc-21, unc-10, unc-103, unc-104, unc-13,
unc-14, unc-16, unc-18, unc-2, unc-25, unc-31, unc-36, unc-41, unc-43, unc-44, unc-49, unc-51, unc-53, unc-58, unc-64, unc-7, unc-70, unc-73, unc-77, unc-79, unc-80, unc-9, zag-1, zfh-2, zoo-1
